Organism: Homo sapiens
Source: Enrichr library DisGeNET
Set type: genes associated with a disease
Resource: https://www.disgenet.org

Genes (44):
SPP1, LRRC31, IGF1, CD276, ZBTB16, IFNA13, SLC25A24, AKAP6, EGFR, RAVER2, TERT, SMYD3, LMF1, MDM4, MAML2, C2orf80, SLC35A3, RTEL1, RHBDF1, CDKN2B-AS1, AKT3, IFNA1, CCDC26, LRIG1, ETFA,
IFNB1, DBT, PHLDB1, HEATR3, SHANK2, SLC16A8, POLR3B, POU5F1, STN1, ACOT11, MLH1, APC, TRAF5, SMARCB1, GOLGA3, TP53, VTI1A, RTEL1-TNFRSF6B, KIF26B

Gene set: Malignant Central Nervous System Neoplasm
